# PD005071

Organism: Homo sapiens
Source: Probes & Drugs

Targets (8):
- AURKA (aurora kinase A): biochemical pActivity 8.16
- AURKB (aurora kinase B): biochemical pActivity 7.82
- CCNE1 (cyclin E1): cellular pActivity 6.66
- CDK1 (cyclin dependent kinase 1): biochemical pActivity 5.6
- CDK2 (cyclin dependent kinase 2): biochemical pActivity 6.63
- CDK4 (cyclin dependent kinase 4): biochemical pActivity 5.92
- CDK7 (cyclin dependent kinase 7): biochemical pActivity 5.4
- CDK9 (cyclin dependent kinase 9): biochemical pActivity 6.24
